Organism: Homo sapiens
Source: KEA3, GTEx.coexp library
Content: genes co-expressed with the kinase across GTEx samples

Co-expressed genes (300):
MFSD8, BCLAF1, ZNF354B, ADNP, TAF1, QSER1, FAM76B, TCERG1, SRRM2, SNRNP200, PRPF3, ZNF175, ZNF559, ZNF662, RBM33, NSD1, KMT2D, UBXN7, FNBP4, THOC1, YTHDC1, POGZ, STX16, MAU2, ANKRD49,
ZMYM1, SMARCD1, GPBP1L1, NUMA1, CEP44, ZNF655, SP1, CMTR2, SLTM, ZNF300, TARDBP, PLXNB2, TRIM33, NPHP3, ZBTB26, TRMT13, SETDB2, CLK2, OFD1, PRPF8, BTBD7, ZC3H11A, KHNYN, LENG8, MKS1,
ERCC3, ZNF518A, CAD, GTF3C2, MON2, NFATC2IP, SMARCAD1, BPTF, SRSF11, SART3, U2AF2, SETDB1, TEX10, LUC7L2, ICE2, PHF3, ZCCHC8, TASOR2, KMT5B, NIPBL, EDRF1, ZNF28, SPEN, AHSA2P, PCGF3,
ZNF274, ZNF311, DDX39B, MAML1, ATF6B, SUPT16H, TASOR, ANAPC4, ZNF736, ZNF439, ZNF567, IKBKB, ZNF606, SUN1, NOL8, MDM4, DDX55, MCM9, CNOT3, DDX31, POLG2, BDP1, NFAT5, KANSL1, ZNF514,
CCNL2, DDX17, DGCR8, QRICH1, SCAF8, METTL17, DHX15, BOD1L1, PBRM1, ARID4B, U2SURP, CREBZF, MAP3K4, SETD4, TAF1C, MED23, CCAR1, UHRF2, CHD9, PSMA3-AS1, MYSM1, METTL14, CRAMP1, TRMT44, ZNF577,
ZFP62, ZNF202, CREBBP, GABPB2, RBM26, ZC3H4, FUBP1, DDX56, ARID1B, ZNF7, BRD1, ERCC5, EP400, ZNF782, TRRAP, MSANTD2, KDM2A, TAS2R5, PI4KB, UNK, PKN2, GIGYF1, ZNF266, RBM25, CCDC14,
ILF3, CEP95, CEP295, PRPF39, EHMT1, CPSF7, SREK1, TIA1, CCDC66, ACIN1, PNN, PRPF40A, SF3B1, TRIM4, PROX2, LRIG2, EPC1, ZNF767P, ALG13, ZSCAN12, RBM6, GOLGA8A, RALGAPB, PRR14L, PUM2,
INO80D, ZNF345, WDR27, NCOA5, DVL2, PGBD2, PCID2, MBTD1, ZNF507, CDAN1, ZNF236, PAN3, DCAF17, PNISR, RBBP6, SRCAP, SETD5, BAZ2A, CHD6, PPWD1, HAUS5, PCF11, REV1, PDS5A, ANKHD1,
TIAL1, ZNF502, KRIT1, CTDSPL2, PRRC2C, TRA2A, WDR33, ZNF783, ZNF12, ATP13A1, CENPC, TUG1, RPL32P3, PHIP, TXLNA, TSC1, MCM3AP-AS1, MED12, THOC2, SPICE1, GCN1, SFPQ, SRSF1, DIDO1, KHDC4,
ZFC3H1, NUP160, DMTF1, ZNF384, RBM39, SF1, ZRANB2, PAXBP1, HNRNPA3, ZNF638, LATS1, BRD2, ZNF599, RASA1, SMC5, ARGLU1, SETD2, AMMECR1L, ZNF140, UBN2, CCNT2, RSBN1L, ZMYM6, WDR11, PRP4K,
ZNF525, SMAD4, ASXL1, POLI, BIRC6, CPSF6, NKTR, SON, SZT2, AASDH, NFRKB, ARID1A, SUDS3, PPP6R3, PPP4R3A, ZNF207, RBMX, MED17, NCBP3, PRPF38B, SRSF6, ORC2, MGA, HP1BP3, ZNF558,
HNRNPH1, HAUS3, ZBED5, PAN2, ZSCAN25, WDR75, OGT, SEC24C, TMEM147-AS1, METTL3, EP300, SRRM1, NUP54, SRSF5, RBM5, SENP6, VPS54, TTC17, ATAD2B, CDK12, YTHDC2, GOLGB1, SHPRH, KMT2C, LTO1

Kinase: CDK13 (cyclin dependent kinase 13)
